# BL3800 (PALB2)

Organism: Homo sapiens
Source: Harmonizome dataset NURSA Protein Complexes
Set type: protein complex
Association: protein-protein complex associations by identification of protein in complex recovered using IP-MS
Measurement: protein complex by immuno-precipitation followed by mass spectrometry

Genes (591):
TBL2 RPL7A LDHA EFHD2 CCT2 CNOT12 XRCC5 PUF60 PUM1 GTF2IRD2B NEK9 PGAM5 RPS18 RPS5 ENO3 BRCA2 RPS19 SRRM2 RBBP7 PDHB G3BP1 ADAR RBM25 RBM39 HNRNPH2
RPS2 DYNLL2 RANGAP1 TIMM50 PLOD3 CHEK1 GTF2I SAFB KIF23 RPL19 RAD50 BRCC3 MRPL15 KIFC1 MTA1 AIFM1 SMC1A TRIM21 HELLS RPS3A TRIM25 STIM1 C4B ATP5F1C HNRNPD
MSANTD4 NIBAN2 PRDX1 RPS8 BCAS2 TOP1 CTTN DNAH2 RNH1 MEF2D PRKACA KHSRP RARS1 EEF1A2 RBBP4 PPP1CC NAT10 B3GLCT EBNA1BP2 RPL24 SCRIB RIN1 COPZ1 HSP90B1 OGDH
PHC3 UIMC1 ZNF630 ARHGEF2 YWHAZ RIF1 CBR1 NUP93 SERPINB6 U2AF2 SPTBN1 MBD3 SMARCE1 RAD51 HNRNPDL SRRM1 DHX15 CLTC BRCA1 CKAP5 PALB2 DIDO1 PDCD10 RPS20 CPT1A
TAGLN2 RPS13 HSP90AA1 CAPZB PRPF8 HNRNPAB DDX3X TCERG1 GTF3C4 BLM NOP58 HRNR PCBP2 HNRNPK CKAP4 HACD3 TP53BP1 SMARCA1 KHDRBS1 RPS4X CTNND1 FTH1 PRDX2 TAF15 DNAJA1
RPS4Y1 TPX2 HSP90AB1 SLC25A5 HIVEP1 IMMT CAPG RPL21 RUVBL1 UBQLN1 CAPZA1 TPM2 PSMA8 PDCD6IP SFPQ BARD1 MCM10 RBM28 RBBP5 HNRNPUL2 TOP2A ATP5F1A RBM14 GTSE1 VDAC2
HSPA6 NHP2 GTPBP4 SLC25A3 PDCD11 DLAT ATAD3B GPI LRPPRC ILF2 KEAP1 CCT5 PKP3 SAMD1 NOC3L SSBP1 TKT DECR1 HNRNPH3 CAPRIN1 PHB1 RPL3 EIF3F ZNF687 DNAJA3
THSD1 THRAP3 EIF2S1 EXOSC7 PARP1 ATP2A2 AHNAK GTF3C5 PNO1 RFC5 RCN1 ZBTB43 SCAF11 PRKDC EFTUD2 SEC16A U2SURP TMEM160 MTREX DDX5 RPL31 ZC3HAV1 RPS9 RRP12 RPS24
NONO H1-3 HSPA1L TARDBP EEF1G RCOR1 PHB2 ELAVL1 PTGR1 EXOSC9 YWHAE CBX3 PDIA6 NOP56 SRSF6 NUP153 TUBB4B RPL14 ATAD3A CBX8 FBL BABAM1 TUBB PATL1 MSH2
CCT8 H1-1 BAG6 RPS7 SEPTIN9 ANLN PRDX3 GATAD2A H4C16 SNRPB2 LDHB CEP170 SLC2A1 SMARCB1 EEF1D XRCC6 DDX50 GTF3C2 SRSF3 EEF1B2P3 AKAP9 LDLR HSPA9 TUBA3E DIAPH3
PON2 EIF4A1 PABPC1 SRP14 DSP PDS5B HCFC1 U2AF1 SMC3 RPS14 GANAB NUDC YWHAB ANXA1 HSPA1B RBBP8 EPRS1 HSPA2 ARHGEF12 FLNA FAM162A EMD UCHL5 RPL26L1 ACIN1
MTDH SAFB2 LRRC59 NUMA1 CALR SMARCA5 HNRNPA0 FIP1L1 WDR5 CNOT10 INTS13 AIMP1 CDK9 STIP1 SSR4 HNRNPA1 CNTROB TUFM S100A7 FUS LMNA POLDIP3 IQGAP1 RPL6 MAD1L1
API5 KPNB1 PHGDH SF3A1 DDX3Y SP1 DDX17 NUP133 TMPO PPP1CB SRSF1 RPN1 MRPL37 RBMX HSPB1 NDRG1 ACTB HDGF ZNF326 RPL10A TUBA1B POLR1C RPL13A SERPINH1 CSTF2
TALDO1 ARFGAP3 H2BC10 NOP2 AKAP8L UBA52 TRIM11 VIM RPL23A NUP43 SERPINB1 RPL27 NOL6 SYNCRIP HNRNPU EXOSC10 LMNB1 TPI1 PGAM1 HSPD1 CCNK SRSF7 RALY PPP2CA USP39
UBA1 ANXA2 POLRMT SND1 PTBP1 TOP1MT PKM AIMP2 NACA EXOSC6 RPS27A P4HB NUP205 ZNF143 RPLP1 ZNF318 HDAC1 RANBP2 RAN MAGED2 FEN1 CPS1 DLST RPRD1B PWWP2A
CDK5RAP2 FUBP1 INO80E RPL18 RFX5 KDM1A EDC4 RRP7A ANAPC4 PDE4DIP PELP1 WDR18 RPL17P39 MYBBP1A YWHAQ ASPH ILF3 PNN HNRNPR LRRCC1 MTA2 TCOF1 BRIX1 DDX52 EIF4A3
HNRNPF DLD SNRNP200 LMNB2 EEF2 BZW1 RPLP2 RPSA SMARCC2 TRIP13 ZNF148 YWHAG NPM1 RPRD2 SON CLASP2 RBM15 SCAF4 H3C15 PRKAR2A STAG2 EHMT2 HNRNPM RBM10 DDX18
PRDX6 SRSF9 PCMTD1 SNU13 RFC3 CNOT1 MAP2K7 TRIM28 TBL3 CDC5L H2AC8 DDX21 HDAC2 HNRNPC SET TRA2B BEND3 ALMS1 ATP5F1B RPS17 NFRKB INTS1 DHX9 ANXA5 LDLRAP1
ENO1 BABAM2 WIZ CCAR2 SF3B1 NCOR1 RRP1B RFXAP OGT KIF15 UTP18 RPL26 RFC4 NHSL1 RPL10 RPL7 TCP1 MAP2K2 PDIA4 PBRM1 GAPDH XPO1 FCHO1 CYFIP1 NUP210
LAS1L CLASP1 HNRNPH1 DCD SLC25A4 MKI67 SLC25A6 ACTA1 DDX39A COLGALT1 RPL5 GCN1 SF3B3 SUPT16H RFC2 PFKP PSMC6 WDR36 HSPA8 PCMT1 TOP2B DBT TRIM39 PLIN3 EIF4A2
MORF4L1 SMARCA4 PDHX HSPA5 TPR DSG1 MARS1 SLTM ALDOA RPL8 PCBP1 CDC42EP4 RFC1 BUB3 CHD8 NOLC1 IGFBP3 INTS14 PRKCSH IPO7 RPL22 RUVBL2 QKI RPLP0 GARS1
PAICS POLR1G H1-10 RACGAP1 BRIP1 DHX30 RRBP1 ATP5PB ACTL6A RBMXL1 PRDX4 UBL4A PGK1 EIF3CL PSMB5 ERP29 FASN F3 SNRPA1 SEC13 NBN ALYREF NXF1 CSNK1A1 TIMM44
TAF6 GTF3C1 HNRNPA3 MACROH2A1 WDR74 AHSA1 CSTF3 PSMD11 ZMYND8 EHMT1 NUCLEOLIN ATAD5 RPS3 SARS2 CMAS HADHA MATR3 SEPTIN2 GPR179 HNRNPL RPL11 DDX54 MYH9 MAP2K1 SERBP1
VCP PSAT1 RPL13 SMARCC1 CPSF6 RPS6 DYNC1H1 PDHA1 DDB1 ACTC1 H2AC18 EEF1A1 BAG2 FUBP3 HNRNPA2B1 RRM2
